cis-regulatory region sequence-specific DNA binding
Candida parapsilosis CDC317, Gene Ontology annotations

Binding to a specific upstream regulatory DNA sequence (transcription factor recognition sequence or binding site, located in cis relative to the transcription start site (i.e., on the same strand of DNA) of a gene transcribed by some RNA polymerase. Cis-regulatory sites are often referred to as a sequence motifs, enhancers, or silencers.

Identifier: GO:0000987
Parent terms: is a transcription cis-regulatory region binding
Child terms with annotated genes: RNA polymerase II cis-regulatory region sequence-specific DNA binding (4); RNA polymerase III cis-regulatory region sequence-specific DNA binding (3)
Aspect: molecular function
Evidence codes: IEA electronic annotation

Genes annotated directly (1):
- MCM1 (transcription factor): enables, IEA

Further genes annotated to more specific terms (7):
SWI6, SWI4, SKN7, BRF1, CPAR2_400480, TBP1, CAP1
